Psoriasis susceptibility to
Homo sapiens, miEAA, MNDR precursor

microRNAs (20):
- hsa-mir-106a
- hsa-mir-10a
- hsa-mir-122
- hsa-mir-125b-1
- hsa-mir-141
- hsa-mir-142
- hsa-mir-146b
- hsa-mir-17
- hsa-mir-197
- hsa-mir-200a
- hsa-mir-20a
- hsa-mir-215
- hsa-mir-22
- hsa-mir-30c-1
- hsa-mir-30e
- hsa-mir-31
- hsa-mir-365a
- hsa-mir-381
- hsa-mir-524
- hsa-mir-99b
